Disease: retinitis pigmentosa 10
Species: Homo sapiens
Database: Rat Genome Database disease ontology annotations
Description: A retinitis pigmentosa that has material basis in mutation in the IMPDH1 gene on chromosome 7q32.
Identifier: DOID:0110388
Synonyms: RP10
Parent terms: is a autosomal dominant disease; is a retinitis pigmentosa
Evidence codes: EXP inferred from experiment; IAGP association of genotype and phenotype

Genes annotated directly (1):
- IMPDH1 (inosine monophosphate dehydrogenase 1): EXP from CTD; IAGP from ClinVar; IAGP from OMIM; 6 more
